Organism: Schizosaccharomyces pombe
Source: Gene Ontology annotations
Aspect: molecular function
Evidence codes: IBA biological aspect of ancestor; IEA electronic annotation; IGI genetic interaction; IMP mutant phenotype

Genes annotated directly (1):
- ura1: enables, IMP PMID:6961452; IGI with SGD:S000003666 PMID:8590465; IEA; IBA

GO term: aspartate carbamoyltransferase activity
Catalysis of the reaction: L-aspartate + carbamoyl phosphate = N-carbamoyl-L-aspartate + H+ + phosphate.
Identifier: GO:0004070
Parent terms: is a carboxyl- or carbamoyltransferase activity
